Organism: Canis lupus familiaris
Source: Gene Ontology annotations
Aspect: molecular function
Evidence codes: IBA biological aspect of ancestor

Genes annotated directly (1):
- MET (MET proto-oncogene, receptor tyrosine kinase): enables, IBA

GO term: hepatocyte growth factor receptor activity
Combining with hepatocyte growth factor receptor ligand and transmitting the signal across the plasma membrane to initiate a change in cell activity.
Identifier: GO:0005008
Synonyms: hepatocyte growth factor-activated receptor activity; HGF receptor activity; HGF-activated receptor activity
Parent terms: is a transmembrane receptor protein tyrosine kinase activity
